U6 snRNA 3'-end binding
Danio rerio, Gene Ontology annotations

Binding to a U6 small nuclear RNA (U6 snRNA) at the 3' end.

Identifier: GO:0030629
Synonyms: U6 snRNA 3' end binding
Parent terms: is a U6 snRNA binding
Aspect: molecular function
Evidence codes: ISS sequence or structural similarity

Genes annotated directly (1):
- mettl16 (methyltransferase 16, N6-methyladenosine): enables, ISS
